# HCC1937

Organism: Homo sapiens
Source: Enrichr library DepMap CRISPR GeneDependency CellLines 2023
Set type: genes whose CRISPR knockout reduces the fitness of a cancer cell line
Resource: https://depmap.org/

Genes (457):
AARS2 ACOX1 ADH5 ADSS2 AK2 AKR7A3 AKTIP AMBRA1 AMY2A ANKRD39 ARHGEF5 ARHGEF7 ARID2 ARPC5 ARPP19 ASS1 ATG101 ATG9A ATP23 ATP5MC1 ATP5MG ATP5PO ATXN10 ATXN7L3 ATXN7L3B
BECN1 BET1 BIRC6 BMF BNIP2 BRAT1 BRCA2 BRMS1 BTAF1 C10orf95 C17orf58 C19orf25 C1D C1orf122 C1QBP C3orf38 C8orf33 C9orf78 CACYBP CAD CAMLG CAND1 CASC3 CCDC43 CCDC51
CCNC CD2BP2 CDC25A CDC25B CDC42EP2 CEP85 CEPT1 CHMP1A CHTF18 CHTF8 CHTOP CIAO2A CIP2A CIT CMIP CNN2 CNOT11 CNOT2 CNOT9 COA5 COASY COG2 COG7 COQ2 COQ7
COX11 COX6B1 COX8A COXFA4 CPNE2 CRYGD CSDE1 CTXN1 CYB5R4 CYFIP1 DCAF15 DCP2 DDX39A DEPDC1 DHX30 DICER1 DIPK1A DLG5 DNAJB11 DNAJC13 DPM3 DPY19L2 DPY19L4 DSTN DUXA
E2F1 EAF1 EEF1A1 EEFSEC EFR3A EIF3L EIF5B ENDOG EPOP F3 FAF2 FBLIM1 FBXL6 FCGR1A FIS1 FKBP1A FOSL1 FOXM1 FUBP1 GART GAS1 GGNBP2 GGT1 GGTLC1 GMNN
GOLGA6B GOLGA6D GOLGA6L6 GOLGA8M GOLGA8N GOT2 GPI GPIHBP1 H1-2 H2AC7 H2AC8 H2BC3 HAPLN2 HECTD1 HEXIM1 HIGD2A HK2 HMGN1 HSBP1 HSF1 HSP90AA1 HUS1 IDH3A IMMT IMPDH2
INHBE INTS10 INTS13 INTS14 INTS15 INTS4 IRF2BP2 ISCA1 JAZF1 JUN JUNB KAT2A KCNJ9 KCTD10 KIF14 KIF18B KIF22 KIF2C KLHL11 KMT5B KRABD5 KRT8 KRTAP4-9 KRTAP9-3 KRTAP9-6
KRTCAP2 LCE1B LCE1F LCE2C LCMT1 LENG1 LGALS9 LGALS9B LIG3 LIMD2 LST1 LUC7L2 MAEA MANF MAPRE1 MARCHF5 MARK2 MATN1 MDM2 MEAF6 MEN1 METTL15 METTL17 MINDY2 MIX23
MRM1 MRM2 MRPL16 MRPL18 MRPL19 MRPL23 MRPL28 MRPL3 MRPL44 MRPL50 MRPL58 MRPL9 MRPS28 MRPS31 MRPS35 MRPS7 MSL1 MT1F MT1G MT2A MUC20 MUS81 MYBL2 MZT2A NAA30
NAA35 NACA2 NAMPT NANOS1 NASP NCKAP1 NCOA4 NDE1 NDUFA13 NDUFA2 NDUFA8 NDUFAF3 NDUFB1 NDUFS1 NFATC2IP NFE2L3 NME6 NPB NPEPPS NSMCE2 NT5C3B NUP58 NXT1 OLFML3 OR1E2
OR4C46 OR4K1 OR4N2 OR7C2 OR7G3 PALB2 PAQR6 PARL PARS2 PC PCNP PCNX3 PDCD5 PDCD6 PDCD6IP PDCL PDCL3 PDE12 PEX1 PEX11B PEX12 PEX13 PEX6 PFAS PHC1
PIGS PIK3R4 PITRM1 PKN2 PLAC8 PLEKHM1 PNISR POLQ POLR1G POLR2M PPHLN1 PPME1 PPP6C PPP6R3 PRAMEF18 PRCC PRDX2 PRPF39 PRR3 PRR7 PRRC2A PSTK PTAR1 PTK2 PTMS
PTTG1 PXN PYURF RAB10 RAB43 RAB6A RAB7A RAD51B RAD54L RB1CC1 RBM12 RBM15 RBM4B RCC1L RCOR2 REEP4 RELA REV3L RFK RGPD4 RHOA RHPN1 RING1 RNASEK RPL13A
RPL15 RPL21 RPL23A RPL35A RPL36A RPL6 RPL7L1 RPRD1B RPS10 RPS2 RPSA RRN3 RSRC2 RTN3 RTN4IP1 RUNX2 SAMD4B SAP130 SCG5 SDHAF2 SELENOH SEPHS2 SEPSECS SFR1 SFTA2
SLC25A33 SLC25A38 SLC25A41 SLC25A5 SLC2A1 SLC39A10 SLC3A2 SLC4A7 SLMAP SMG1 SMIM3 SMS SNRPA SNRPD3 SOWAHC SPAG5 SPINT1 SPRR1B STAMBP STARD7 STX4 SUMO2 SUZ12 SVBP TADA2A
TADA2B TAF1D TAF6L TEAD3 TEAD4 TEFM TEKT4 TEN1 TGIF1 THAP5 THRAP3 TIMM17A TIMM8A TIPARP TIPRL TLCD1 TLN1 TM2D1 TMCO6 TMEM11 TMEM127 TMEM276 TMSB10 TOMM70 TOR2A
TOX4 TRAF2 TRIM43 TSGA10IP TSPYL5 TTC9C TUBB4B TUFM TWF1 UAP1 UBA5 UBA6 UBB UBC UBE2H UBE2V1 UBIAD1 UBR5 UFL1 UFM1 UMPS UQCRQ USE1 USP1 USP18
USP19 VEZF1 VEZT VMA21 VOPP1 VPS16 VPS36 VPS4A VTI1B WAC WAPL WARS2 WASF2 WDR26 WDR36 WDR70 WDR83OS WWTR1 XAGE3 XRCC2 YME1L1 YPEL1 YWHAZ ZC3H13 ZFC3H1
ZFX ZNF236 ZNF273 ZNF322 ZNF638 ZNF91 ZZZ3
